Relations of Homo sapiens FAF2 in curated interaction databases, through Pathway Commons

FAF2 interacts with AAR2 (BioGRID) [PMID 28515276]; ABCB7 (BioGRID) [PMID 26389662]; ABCD3 (IntAct/BioGRID) [PMID 22119785]; ABCF2 (BioGRID) [PMID 26389662]; ABHD17B (BioGRID) [PMID 26186194]; ACAD9 (IntAct/BioGRID) [PMID 26186194, 26389662, 28514442, 32877691]; ACADM (BioGRID) [PMID 26389662]; ACADSB (BioGRID) [PMID 26389662]; ACBD5 (BioGRID) [PMID 34079125]; ACE2 (BioGRID) [PMID 36057605]; ACP3 (BioGRID) [PMID 28675297]; ACTG1 (IntAct/BioGRID) [PMID 22119785]; ACTG2 (IntAct/BioGRID) [PMID 22119785]; ACTN1 (BioGRID) [PMID 22939629]; ACTR5 (IntAct/BioGRID) [PMID 26496610]; ADIPOR2 (BioGRID) [PMID 35993436]; AGR2 (BioGRID) [PMID 30575818]; AHCTF1 (BioGRID) [PMID 26186194]; AIFM1 (BioGRID) [PMID 34079125]; AKAP1 (BioGRID) [PMID 32877691, 34079125]; ALDH1B1 (BioGRID) [PMID 26389662]; ALDH3A2 (BioGRID) [PMID 26389662]; ALPP (BioGRID) [PMID 18775313]; AMFR (IntAct/BioGRID) [PMID 18775313, 18835813, 21636303, 22119785, 23665563, 26424800 and 2 more]; ANKRD46 (BioGRID) [PMID 35271311].
FAF2 interacts with APOB (BioGRID) [PMID 22238364, 26186194]; AR (BioGRID) [PMID 32814769]; ARAF (BioGRID) [PMID 26389662, 29777862]; ARF3 (IntAct/BioGRID) [PMID 22119785]; ARF5 (IntAct/BioGRID) [PMID 22119785]; ARF6 (BioGRID) [PMID 34079125]; ARL10 (BioGRID) [PMID 35844135]; ARL14EP (IntAct/BioGRID) [PMID 26186194, 28514442, 33961781]; ARL6IP1 (IntAct/BioGRID) [PMID 22119785]; ARMC5 (BioGRID) [PMID 35687106]; ATAD1 (IntAct/BioGRID) [PMID 26186194, 28514442, 33961781]; ATG2A (IntAct) [PMID 31412244]; ATG9A (IntAct/BioGRID) [PMID 26186194, 28514442, 33961781]; ATP1A1 (BioGRID) [PMID 35681168]; ATP2A1 (BioGRID) [PMID 34079125]; ATP2B3 (BioGRID) [PMID 26389662]; ATP2C1 (BioGRID) [PMID 26389662]; ATP4A (BioGRID) [PMID 26389662]; ATP5F1B (IntAct/BioGRID) [PMID 22119785]; ATP6V1H (BioGRID) [PMID 26389662]; ATXN3 (BioGRID) [PMID 30455355]; AUP1 (DIP/BioGRID) [PMID 18711132, 21857022, 26389662]; B2M (IntAct) [PMID 28169297]; B3GAT1 (BioGRID) [PMID 34079125]; BAG6 (BioGRID) [PMID 23246001, 23665563, 26389662].
FAF2 interacts with BCAP31 (BioGRID) [PMID 34079125]; BCKDHB (BioGRID) [PMID 26389662]; BGLT3 (BioGRID) [PMID 32347575]; BIRC3 (BioGRID) [PMID 30948266]; CALU (BioGRID) [PMID 22939629]; CAND1 (IntAct/BioGRID) [PMID 22119785]; CANX (BioGRID) [PMID 35271311]; CAV1 (IntAct/BioGRID) [PMID 26186194, 28514442, 33961781]; CBR1 (IntAct/BioGRID) [PMID 26496610]; CCDC6 (BioGRID) [PMID 32062451]; CCNF (BioGRID) [PMID 36114006]; CD274 (BioGRID) [PMID 32941674]; CDC34 (BioGRID) [PMID 29564676]; CDC42 (BioGRID) [PMID 31871319]; CDKAL1 (BioGRID) [PMID 26389662]; CDKN2AIP (BioGRID) [PMID 26389662]; CFTR (IntAct/BioGRID) [PMID 26618866, 29924966, 31324722, 36012204]; CIT (BioGRID) [PMID 31586073]; CKAP4 (BioGRID) [PMID 34079125]; CLEC11A (IntAct/BioGRID) [PMID 26186194, 28514442, 33961781]; CLEC16A (BioGRID) [PMID 36538041]; CLPP (BioGRID) [PMID 32628020]; COIL (BioGRID) [PMID 34079125]; COX4I1 (IntAct/BioGRID) [PMID 22119785]; CSE1L (IntAct/BioGRID) [PMID 22119785].
FAF2 interacts with CTCF (BioGRID) [PMID 30459231]; CTSL (BioGRID) [PMID 34709727]; CUL1 (IntAct/BioGRID) [PMID 18775313]; CUL2 (IntAct/BioGRID) [PMID 18775313]; CUL3 (BioGRID) [PMID 18775313, 35563538]; CXADR (BioGRID) [PMID 34079125]; CYP2C9 (BioGRID) [PMID 34079125]; DAGLB (BioGRID) [PMID 26186194]; DCAF7 (IntAct/BioGRID) [PMID 18775313]; DDB1 (IntAct/BioGRID) [PMID 18775313]; DDRGK1 (BioGRID) [PMID 32807901]; DERL1 (IntAct/BioGRID) [PMID 21909096, 22119785, 22238364, 23665563, 34079125]; DERL2 (IntAct/BioGRID) [PMID 21909096, 22119785, 26186194, 26389662, 28514442, 33961781]; DMXL2 (BioGRID) [PMID 26186194, 33961781]; DNAJA1 (IntAct) [PMID 22119785]; DNAJB1 (BioGRID) [PMID 22119785]; DNAJC1 (BioGRID) [PMID 33957083]; DNAJC16 (BioGRID) [PMID 33957083]; ECE1 (BioGRID) [PMID 22939629]; ECSIT (IntAct/BioGRID) [PMID 26186194, 28514442, 33961781]; EDEM1 (BioGRID) [PMID 32423001]; EGFR (BioGRID) [PMID 24797263]; EGLN3 (BioGRID) [PMID 26972000]; ELAVL1 (BioGRID) [PMID 19322201, 23618873]; ELOC (IntAct/BioGRID) [PMID 18775313].
FAF2 interacts with ELOVL5 (BioGRID) [PMID 34079125]; EMC1 (BioGRID) [PMID 26389662, 27342126]; EMC2 (BioGRID) [PMID 27342126]; EMD (IntAct/BioGRID) [PMID 22119785, 34079125]; ENO1 (IntAct/BioGRID) [PMID 22119785]; EP300 (BioGRID) [PMID 33742100]; EPB41L3 (BioGRID) [PMID 26389662]; EPHA10 (IntAct/BioGRID) [PMID 35384245]; ERGIC1 (BioGRID) [PMID 22939629, 34079125]; ERGIC2 (BioGRID) [PMID 34079125]; ERLIN1 (IntAct/BioGRID) [PMID 22119785]; ERLIN2 (IntAct/BioGRID) [PMID 22119785, 34406391]; ESR2 (BioGRID) [PMID 29509190]; ESYT1 (IntAct/BioGRID) [PMID 22119785]; ESYT2 (BioGRID) [PMID 26389662]; EVI5L (IntAct/BioGRID) [PMID 26186194, 28514442, 33961781]; EXD2 (BioGRID) [PMID 32877691]; FAF1 (HPRD) [PMID 12372427]; FAS (BioGRID) [PMID 12372427]; FBXO32 (BioGRID) [PMID 33462405]; FBXO6 (BioGRID) [PMID 22268729]; FBXW7 (BioGRID) [PMID 33658012]; FIS1 (BioGRID) [PMID 32877691]; FKBP8 (BioGRID) [PMID 32877691]; FSCN1 (BioGRID) [PMID 31298480].
FAF2 interacts with FUNDC2 (IntAct/BioGRID) [PMID 26186194, 28514442, 33961781]; G3BP1 (BioGRID) [PMID 34739333]; GCAT (BioGRID) [PMID 26389662]; GCDH (BioGRID) [PMID 26389662]; GCN1 (IntAct/BioGRID) [PMID 22119785]; GDAP1 (BioGRID) [PMID 22939629]; GET4 (BioGRID) [PMID 23665563]; GJA1 (BioGRID) [PMID 34079125]; GJD3 (BioGRID) [PMID 34079125]; GPD2 (BioGRID) [PMID 22939629]; HACD3 (BioGRID) [PMID 22939629]; HAUS2 (IntAct/BioGRID) [PMID 26496610]; HIF1A (IntAct/BioGRID) [PMID 18775313]; HIF1AN (BioGRID) [PMID 26972000]; HLA-B (BioGRID) [PMID 26389662]; HLA-C (BioGRID) [PMID 26389662]; HLA-G (BioGRID) [PMID 22939629]; HMGCR (BioGRID) [PMID 26186194]; HSCB (IntAct/BioGRID) [PMID 28380382]; HSD17B11 (BioGRID) [PMID 34079125]; HSD3B7 (BioGRID) [PMID 34079125]; HSP90B1 (IntAct/BioGRID) [PMID 22119785]; HSPA5 (IntAct/BioGRID) [PMID 26496610]; HSPA8 (BioGRID) [PMID 32687490]; HUWE1 (IntAct/BioGRID) [PMID 18775313, 25147182].
FAF2 interacts with IFITM3 (IntAct/BioGRID) [PMID 30833792]; ILVBL (BioGRID) [PMID 26389662]; IMMP2L (IntAct/BioGRID) [PMID 31617661]; INS (IntAct/BioGRID) [PMID 26496610, 32457219]; INSIG1 (BioGRID) [PMID 18835813, 19815544, 23720822]; INSIG2 (BioGRID) [PMID 19815544]; INTS3 (BioGRID) [PMID 26186194]; INTS4 (IntAct/BioGRID) [PMID 26186194, 28514442, 33961781]; INTS7 (IntAct/BioGRID) [PMID 26186194, 28514442, 33961781]; IPO9 (IntAct/BioGRID) [PMID 22119785]; JMJD7 (IntAct/BioGRID) [PMID 24981860]; KIDINS220 (IntAct/BioGRID) [PMID 26186194, 28514442, 33961781]; KIF20A (BioGRID) [PMID 31586073]; KIF23 (BioGRID) [PMID 31586073]; KPNA5 (IntAct) [PMID 25158218]; KRAS (IntAct/BioGRID) [PMID 30194290, 34079125]; KRT18 (IntAct/BioGRID) [PMID 22119785]; KRT8 (IntAct/BioGRID) [PMID 22119785]; LAMP2 (BioGRID) [PMID 34079125]; LAMP3 (BioGRID) [PMID 34079125]; LARS1 (IntAct/BioGRID) [PMID 22119785]; LDAF1 (IntAct/BioGRID) [PMID 26186194, 28514442, 33961781]; LGALS3BP (IntAct/BioGRID) [PMID 18775313]; LMAN1 (BioGRID) [PMID 34079125]; LMBR1L (BioGRID) [PMID 31073040].
FAF2 interacts with LMNB1 (BioGRID) [PMID 34079125]; LNPK (BioGRID) [PMID 34079125]; LPCAT1 (BioGRID) [PMID 22939629]; LRRC59 (BioGRID) [PMID 34079125]; LRRK2 (IntAct) [PMID 31046837]; MAGED1 (BioGRID) [PMID 26389662]; MAP1B (BioGRID) [PMID 35777956]; MAP3K1 (BioGRID) [PMID 25260751]; MAPK6 (IntAct/BioGRID) [PMID 26972000]; MAPT (IntAct) [PMID 35063084]; MARCHF5 (BioGRID) [PMID 32877691, 34964862]; MARCKS (BioGRID) [PMID 34079125]; MAVS (BioGRID) [PMID 32877691]; MCM2 (IntAct/BioGRID) [PMID 22119785]; MCM9 (IntAct/BioGRID) [PMID 26186194, 28514442]; MCUB (IntAct/BioGRID) [PMID 26186194, 28514442, 33961781]; MCUR1 (IntAct/BioGRID) [PMID 26186194, 28514442, 33961781]; MFN1 (IntAct/BioGRID) [PMID 26186194, 28514442, 33961781]; MMGT1 (BioGRID) [PMID 27342126]; MOB3B (BioGRID) [PMID 37536630]; MOB3C (BioGRID) [PMID 37536630]; MOSPD2 (IntAct) [PMID 29858488]; MRPL21 (BioGRID) [PMID 22939629]; MRPL37 (BioGRID) [PMID 22939629]; MSH2 (BioGRID) [PMID 26389662].
FAF2 interacts with MSH6 (BioGRID) [PMID 26389662]; MT-CO2 (IntAct/BioGRID) [PMID 22119785]; MTCH1 (BioGRID) [PMID 32877691]; MTCH2 (BioGRID) [PMID 32877691]; MTHFD1 (BioGRID) [PMID 22939629]; MTNAP1 (BioGRID) [PMID 32877691]; MYC (IntAct/BioGRID) [PMID 21150319, 29467282]; NDUFAF1 (BioGRID) [PMID 26186194]; NDUFS2 (BioGRID) [PMID 26389662]; NF1 (BioGRID) [PMID 20160012, 26186194]; NNT (BioGRID) [PMID 26186194]; NOCT (BioGRID) [PMID 26186194]; NPC1 (BioGRID) [PMID 33144569]; NPEPPS (IntAct/BioGRID) [PMID 22119785, 26389662]; NPLOC4 (IntAct/BioGRID) [PMID 18775313, 26389662]; NR3C1 (BioGRID) [PMID 31182584]; NRAS (IntAct/BioGRID) [PMID 30194290]; NUP155 (BioGRID) [PMID 34079125]; NUP85 (BioGRID) [PMID 26389662]; OAT (IntAct/BioGRID) [PMID 22119785]; OCIAD1 (BioGRID) [PMID 32877691]; OGT (BioGRID) [PMID 32994395]; ORAI1 (BioGRID) [PMID 26186194, 33961781]; OS9 (IntAct/DIP/BioGRID) [PMID 18711132, 22119785]; OTULINL (BioGRID) [PMID 31056421].
FAF2 interacts with OXA1L (BioGRID) [PMID 22939629]; PALS1 (IntAct) [PMID 33845483]; PANX1 (BioGRID) [PMID 34079125]; PCAT1 (BioGRID) [PMID 31903119]; PCK1 (BioGRID) [PMID 21726808]; PCM1 (BioGRID) [PMID 32062451]; PEX11B (IntAct/BioGRID) [PMID 22119785]; PEX19 (IntAct/BioGRID) [PMID 22119785, 26186194, 26389662, 28514442, 33961781]; PEX3 (BioGRID) [PMID 34079125]; PFKL (IntAct/BioGRID) [PMID 22119785]; PFKP (IntAct/BioGRID) [PMID 22119785]; PIGH (BioGRID) [PMID 33961781]; PIP4P1 (BioGRID) [PMID 26389662]; PJA1 (IntAct/BioGRID) [PMID 26186194, 28514442, 33961781]; PJA2 (IntAct/BioGRID) [PMID 18775313]; PLAA (IntAct) [PMID 18775313]; PLEKHA4 (BioGRID) [PMID 31091453]; PNPLA2 (BioGRID) [PMID 23297223]; PNPLA6 (BioGRID) [PMID 26389662]; POLD3 (BioGRID) [PMID 26389662]; PRC1 (BioGRID) [PMID 31586073]; PRKDC (IntAct/BioGRID) [PMID 22119785]; PRKN (BioGRID) [PMID 32929329, 35256949, 35509820]; PSEN1 (IntAct/BioGRID) [PMID 25959826]; PSEN2 (BioGRID) [PMID 26186194].
FAF2 interacts with PSMD14 (BioGRID) [PMID 35530310]; PSMD2 (BioGRID) [PMID 22238364]; PTGS2 (BioGRID) [PMID 26389662]; PTPN1 (BioGRID) [PMID 32877691]; PTPN5 (BioGRID) [PMID 27432908, 28675297]; PTPRH (BioGRID) [PMID 28675297]; PXMP2 (BioGRID) [PMID 34079125]; RAB11A (BioGRID) [PMID 34079125]; RAB2A (BioGRID) [PMID 34079125]; RAB35 (BioGRID) [PMID 34079125]; RAB3B (BioGRID) [PMID 34079125]; RAB4A (BioGRID) [PMID 34079125]; RAB5C (IntAct/BioGRID) [PMID 26496610, 34079125]; RAB7A (IntAct/BioGRID) [PMID 22119785, 34432599]; RAB9A (IntAct/BioGRID) [PMID 22119785, 34079125]; RAC1 (BioGRID) [PMID 31871319]; RAC2 (BioGRID) [PMID 31871319]; RB1CC1 (BioGRID) [PMID 34226595]; RBM14 (IntAct/BioGRID) [PMID 26186194, 28514442, 33961781]; RECQL4 (BioGRID) [PMID 29229926]; REEP5 (BioGRID) [PMID 34079125]; RET (BioGRID) [PMID 32062451]; RGS20 (IntAct/BioGRID) [PMID 17353931]; RHBDD1 (BioGRID) [PMID 31177093]; RHOA (BioGRID) [PMID 31871319].
FAF2 interacts with RHOC (BioGRID) [PMID 31871319]; RHOD (BioGRID) [PMID 31871319]; RHOF (BioGRID) [PMID 31871319]; RHOG (BioGRID) [PMID 31871319]; RHOT2 (BioGRID) [PMID 32877691]; RIGI (BioGRID) [PMID 32513696]; RIPK4 (IntAct/BioGRID) [PMID 26972000]; RMDN3 (BioGRID) [PMID 32877691]; RND2 (BioGRID) [PMID 31871319]; RNF126 (IntAct/BioGRID) [PMID 18775313]; RNF185 (BioGRID) [PMID 32738194]; RNF2 (BioGRID) [PMID 24457600]; RNF26 (BioGRID) [PMID 32614325]; RNF31 (BioGRID) [PMID 27545878]; RNF4 (BioGRID) [PMID 29180619]; RPN1 (BioGRID) [PMID 34079125]; RPN2 (BioGRID) [PMID 34079125]; RPTOR (IntAct/BioGRID) [PMID 26186194, 26389662, 28514442, 33961781]; RRM2 (IntAct/BioGRID) [PMID 26186194, 26389662, 28514442, 33961781]; RUFY1 (BioGRID) [PMID 36282215]; S100A10 (BioGRID) [PMID 22939629]; SAE1 (IntAct/BioGRID) [PMID 22119785]; SAR1B (BioGRID) [PMID 35844135]; SARAF (IntAct/BioGRID) [PMID 26186194, 28514442, 33961781]; SDC3 (BioGRID) [PMID 28675297].
FAF2 interacts with SEC61B (BioGRID) [PMID 34079125]; SEC62 (BioGRID) [PMID 34079125]; SEL1L (IntAct/DIP/BioGRID) [PMID 18711132, 22119785]; SELENOS (IntAct/BioGRID) [PMID 22119785]; SERPINH1 (IntAct/BioGRID) [PMID 22119785]; SETDB1 (IntAct/BioGRID) [PMID 26186194, 26389662, 28514442, 33961781]; SLC15A3 (IntAct/BioGRID) [PMID 30833792]; SLC16A11 (IntAct) [PMID 28666119]; SLC25A10 (BioGRID) [PMID 26389662]; SLC25A16 (BioGRID) [PMID 26186194]; SLC25A22 (BioGRID) [PMID 22939629]; SLC25A24 (BioGRID) [PMID 22939629]; SLC25A4 (BioGRID) [PMID 26389662]; SLC25A46 (BioGRID) [PMID 32877691]; SLC26A6 (IntAct/BioGRID) [PMID 26186194, 28514442, 33961781]; SMURF1 (BioGRID) [PMID 20804422]; SNCA (BioGRID) [PMID 36634849]; SORT1 (IntAct/BioGRID) [PMID 26496610]; SPG7 (BioGRID) [PMID 26186194]; SPRTN (BioGRID) [PMID 33567341]; SQLE (IntAct/BioGRID) [PMID 26186194, 28514442, 33961781]; SSR1 (BioGRID) [PMID 34079125]; ST7 (BioGRID) [PMID 29395067]; STIM1 (BioGRID) [PMID 34079125]; STING1 (BioGRID) [PMID 29899553].
FAF2 interacts with STIP1 (BioGRID) [PMID 33239621]; STK17B (IntAct/BioGRID) [PMID 26496610]; STOM (IntAct/BioGRID) [PMID 26186194, 28514442, 33961781]; STT3A (BioGRID) [PMID 26389662]; STX4 (BioGRID) [PMID 34079125]; SUCLA2 (BioGRID) [PMID 26389662]; SUCLG2 (BioGRID) [PMID 26389662]; SYVN1 (BioGRID) [PMID 26424800]; TAP2 (BioGRID) [PMID 35961308]; TARBP1 (IntAct/BioGRID) [PMID 26186194, 28514442, 33961781]; TBCD (BioGRID) [PMID 26389662]; TCTN2 (IntAct/BioGRID) [PMID 26638075]; TENT5A (IntAct/BioGRID) [PMID 26496610]; TIMM17B (BioGRID) [PMID 22939629, 26389662]; TIMM23 (BioGRID) [PMID 26389662]; TIMM23B (BioGRID) [PMID 22939629]; TIMM29 (IntAct/BioGRID) [PMID 26186194, 28514442]; TIMMDC1 (BioGRID) [PMID 26389662]; TM9SF3 (BioGRID) [PMID 26389662]; TMED10 (BioGRID) [PMID 35271311]; TMED2 (BioGRID) [PMID 26389662]; TMED9 (IntAct/BioGRID) [PMID 22119785]; TMEM31 (BioGRID) [PMID 33961781]; TMEM43 (IntAct/BioGRID) [PMID 22119785]; TMPO (BioGRID) [PMID 28902428, 34079125].
FAF2 interacts with TMPRSS11B (BioGRID) [PMID 34709727]; TMPRSS4 (BioGRID) [PMID 34709727]; TMT1A (BioGRID) [PMID 34079125]; TMUB1 (BioGRID) [PMID 35961308]; TNK1 (IntAct/BioGRID) [PMID 32707033]; TOMM20 (IntAct/BioGRID) [PMID 22119785, 29568061]; TOMM22 (IntAct/BioGRID) [PMID 22119785]; TOMM40 (IntAct/BioGRID) [PMID 22119785, 22939629]; TRA2B (BioGRID) [PMID 22939629]; TRAM1 (BioGRID) [PMID 26389662]; TRIM23 (BioGRID) [PMID 35844135]; TRIM25 (BioGRID) [PMID 29117863]; TRIM28 (BioGRID) [PMID 29955894]; TRIM37 (BioGRID) [PMID 33194618]; TRIM56 (BioGRID) [PMID 29899553]; TRIM67 (BioGRID) [PMID 36215168]; TRO (IntAct/BioGRID) [PMID 26186194, 28514442, 33961781]; TTC27 (BioGRID) [PMID 26389662]; TUBA1A (IntAct/BioGRID) [PMID 22119785]; TUBA1B (IntAct/BioGRID) [PMID 22119785, 33961781]; TUBA1C (IntAct/BioGRID) [PMID 26496610]; TUBA3C (BioGRID) [PMID 33961781]; TUBA4A (BioGRID) [PMID 26389662]; TUBB3 (BioGRID) [PMID 26389662]; TUBG1 (BioGRID) [PMID 26389662].
FAF2 interacts with UBA1 (IntAct) [PMID 25260751]; UBAC2 (IntAct/BioGRID) [PMID 22119785, 23297223, 26389662, 26424800, 28514442, 31073040]; UBB (IntAct/BioGRID) [PMID 18775313, 26186194, 28514442, 33961781]; UBC (BioGRID) [PMID 17550899, 18775313]; UBE2D1 (BioGRID) [PMID 20160012]; UBE2J1 (DIP/BioGRID) [PMID 18711132, 20435896]; UBE2N (IntAct) [PMID 25260751]; UBE2V1 (IntAct) [PMID 25260751]; UBE3A (IntAct/BioGRID) [PMID 18775313, 29263404, 35045253]; UBE3C (BioGRID) [PMID 26389662]; UBL4A (IntAct/BioGRID) [PMID 19615732, 23246001, 23665563]; UBQLN2 (BioGRID) [PMID 24215460, 30442662]; UBR1 (IntAct/BioGRID) [PMID 18775313]; UBR2 (IntAct/BioGRID) [PMID 18775313]; UBR4 (IntAct/BioGRID) [PMID 18775313]; UBR5 (IntAct/BioGRID) [PMID 18775313]; UBXN1 (BioGRID) [PMID 26389662]; UBXN6 (BioGRID) [PMID 22337587]; UBXN7 (BioGRID) [PMID 26389662]; UFD1 (IntAct/BioGRID) [PMID 18775313, 26389662]; UFL1 (BioGRID) [PMID 32807901]; UNC45A (BioGRID) [PMID 26389662]; UQCRC2 (IntAct/BioGRID) [PMID 22119785]; UQCRQ (BioGRID) [PMID 22939629]; USP11 (BioGRID) [PMID 36490346].
FAF2 interacts with USP13 (IntAct/BioGRID) [PMID 19615732]; USP19 (BioGRID) [PMID 24356957]; VAPB (IntAct/BioGRID) [PMID 22119785]; VASP (IntAct/BioGRID) [PMID 35044719]; VCP (IntAct/DIP/BioGRID) [PMID 18711132, 18775313, 18835813, 22119785, 22350894, 22466964 and 8 more]; VCPIP1 (IntAct/BioGRID) [PMID 18775313, 19615732]; VDAC2 (BioGRID) [PMID 26389662]; VDAC3 (IntAct/BioGRID) [PMID 22119785]; VIRMA (BioGRID) [PMID 29507755]; VMP1 (BioGRID) [PMID 26186194, 33961781]; VPS13A (IntAct/BioGRID) [PMID 26186194, 28514442, 33961781]; VPS13C (IntAct/BioGRID) [PMID 26186194, 28514442, 33961781]; VPS52 (IntAct/BioGRID) [PMID 26186194, 28514442]; VRK2 (IntAct/BioGRID) [PMID 26186194, 26389662, 28514442, 33961781]; VWA8 (BioGRID) [PMID 32877691]; WDR26 (IntAct/BioGRID) [PMID 18775313]; WIPI2 (IntAct) [PMID 20562859]; WLS (BioGRID) [PMID 34406391]; WWOX (BioGRID) [PMID 30619736]; XPR1 (IntAct/BioGRID) [PMID 26186194, 28514442, 33961781]; YES1 (BioGRID) [PMID 22939629]; YIPF5 (BioGRID) [PMID 26389662]; YOD1 (BioGRID) [PMID 19818707]; YTHDC1 (BioGRID) [PMID 34048709]; ZFAND2B (BioGRID) [PMID 24160817].
FAF2 interacts with ZRANB1 (BioGRID) [PMID 35944360].
FAF2 is in a complex with AMFR (CORUM) [PMID 23665563]; AUP1 (CORUM) [PMID 18711132, 28411238]; BAG6 (CORUM) [PMID 23665563]; BSG (CORUM) [PMID 28411238]; DERL2 (CORUM) [PMID 28411238]; ERLEC1 (CORUM) [PMID 28411238]; ERLIN2 (CORUM) [PMID 28411238]; FAM8A1 (CORUM) [PMID 28411238]; HSP90B1 (CORUM) [PMID 28411238]; HSPA5 (CORUM) [PMID 28411238]; NPLOC4 (IntAct) [PMID 14681455, 22232657, 28819009, 35408984, 36825201]; OS9 (CORUM) [PMID 18711132, 28411238]; SEL1L (CORUM) [PMID 18711132, 28411238]; SYVN1 (CORUM) [PMID 28411238]; UBE2J1 (CORUM) [PMID 18711132, 28411238]; UFD1 (IntAct) [PMID 14681455, 22232657, 28819009, 35408984, 36825201]; VCP (IntAct) [PMID 14681455, 22232657, 28819009, 35408984, 36825201].